TG(24:0/20:2n6/22:1(13Z))
Homo sapiens, Harmonizome dataset HMDB Metabolites of Enzymes

Link: http://www.hmdb.ca/metabolites/HMDB47420
Set type: metabolite
Association: protein-metabolite associations by manual literature curation
Measurement: association by literature curation

Genes (34):
- APOA1 (apolipoprotein A1)
- APOA4 (apolipoprotein A4)
- APOA5 (apolipoprotein A5)
- APOB (apolipoprotein B)
- APOC3 (apolipoprotein C3)
- APOE (apolipoprotein E)
- CD36 (CD36 molecule (CD36 blood group))
- CEL (carboxyl ester lipase)
- CES1 (carboxylesterase 1)
- CETP (cholesteryl ester transfer protein)
- CPT1A (carnitine palmitoyltransferase 1A)
- CPT1B (carnitine palmitoyltransferase 1B)
- CPT2 (carnitine palmitoyltransferase 2)
- DGAT1 (diacylglycerol O-acyltransferase 1)
- DGAT2 (diacylglycerol O-acyltransferase 2)
- LIPA (lipase A, lysosomal acid type)
- LIPC (lipase C, hepatic type)
- LIPE (lipase E, hormone sensitive type)
- LIPF (lipase F, gastric type)
- LIPG (lipase G, endothelial type)
- LPL (lipoprotein lipase)
- MGLL (monoglyceride lipase)
- MOGAT1 (monoacylglycerol O-acyltransferase 1)
- MOGAT2 (monoacylglycerol O-acyltransferase 2)
- MOGAT3 (monoacylglycerol O-acyltransferase 3)
- MTTP (microsomal triglyceride transfer protein)
- P4HB (prolyl 4-hydroxylase subunit beta)
- PLB1 (phospholipase B1)
- PNLIP (pancreatic lipase)
- PNLIPRP1 (pancreatic lipase related protein 1)
- PNLIPRP2 (pancreatic lipase related protein 2 (gene/pseudogene))
- PNPLA3 (patatin like domain 3, 1-acylglycerol-3-phosphate O-acyltransferase)
- PNPLA4 (patatin like domain 4, phospholipase and triacylglycerol lipase)
- SLC27A1 (solute carrier family 27 member 1)
